NDUFB8 (Homo sapiens): relations recorded in MSigDB transcription factor motif sets

NDUFB8 has its expression controlled by FOXA1; FOXO4; MYOD1; NRF1; POU3F2; TCF3; TFAP4; ZHX2.